Organism: Homo sapiens
Source: MSigDB 2026.2.Hs, KEGG legacy pathways

Members (11):
ALPG ALPI ALPL ALPP DHFR FPGS GCH1 GGH PTS QDPR SPR

Set: KEGG_FOLATE_BIOSYNTHESIS
Folate biosynthesis
Exact source: hsa00790
